Relations of Homo sapiens REG4 in MSigDB transcription factor motif sets, through Pathway Commons

REG4 has its expression controlled by GATA1; GATA6; ZNF384.